Organism: Homo sapiens
Source: miEAA, NPInter mature

microRNAs (64):
hsa-miR-142-3p, hsa-miR-7-2-3p, hsa-miR-373-3p, hsa-miR-338-3p, hsa-miR-520d-3p, hsa-miR-3163, hsa-miR-582-3p, hsa-miR-1283, hsa-miR-605-5p, hsa-miR-3074-3p, hsa-miR-33a-3p, hsa-miR-513a-3p, hsa-miR-33b-3p, hsa-miR-187-3p, hsa-miR-340-3p, hsa-miR-139-3p, hsa-miR-656-3p, hsa-miR-330-3p, hsa-miR-335-3p, hsa-miR-371a-3p, hsa-miR-412-3p, hsa-miR-3148, hsa-miR-628-3p, hsa-miR-369-3p, hsa-miR-19b-1-5p,
hsa-miR-622, hsa-miR-548x-3p, hsa-miR-655-3p, hsa-miR-27b-3p, hsa-miR-374b-3p, hsa-miR-548p, hsa-miR-450b-3p, hsa-miR-186-3p, hsa-miR-370-3p, hsa-miR-4644, hsa-miR-374a-3p, hsa-miR-586, hsa-miR-507, hsa-miR-149-3p, hsa-miR-557, hsa-miR-561-3p, hsa-miR-4275, hsa-miR-155-3p, hsa-miR-302a-3p, hsa-miR-548v, hsa-miR-221-3p, hsa-miR-20a-3p, hsa-miR-524-3p, hsa-miR-802, hsa-miR-192-3p,
hsa-miR-132-3p, hsa-miR-570-3p, hsa-miR-488-3p, hsa-miR-545-3p, hsa-miR-888-3p, hsa-miR-27a-3p, hsa-miR-212-3p, hsa-miR-7-1-3p, hsa-miR-448, hsa-miR-624-3p, hsa-miR-1251-5p, hsa-miR-548d-3p, hsa-miR-495-3p, hsa-miR-222-3p

microRNA set: TMEM59
